Disease: Ovarian Failure, Premature
Species: Homo sapiens
Database: DisGeNET, all sources
UMLS: C0085215
Class: Disease or Syndrome

Score 0.3 or more (21):
FMR1, NR5A1, GDF9, BMP15, POF1B, NOBOX, STAG3, MCM8, NANOS3, FIGLA, PSMC3IP, POU5F1, EIF4ENIF1, HFM1, SOHLH1, CYP2C19, WT1, XPNPEP2, NOG, SOHLH2, NFE2L2

Score 0.1 to 0.3 (10):
FANCF, ADAMTS19, SGO2, AMH, FOXL2, ESR1, FMR1, FSHR, INHA, BRD2

Score below 0.1, mostly text-mined (301):
DIAPH2, PIK3CA, PIK3CB, PIK3CD, PIK3CG, AR, CYP19A1, HTC2, PGRMC1, AMHR2, PTEN, TGFBR3, AIRE, FOXO3, AFF2, GALT, GPR3, MSC, DMC1, SALL4, MCM9, MIR146A, AGTR2, AKT1, BCL2,
BDNF, BMPR2, BRCA1, CD38, CDKN1B, COMT, CYP2B6, CYP17A1, DAZL, ESR2, FANCA, FOXE1, FOXO1, HLA-DRB1, IFI27, IL2, IL6, KIT, KITLG, MSH4, MSH5, MTHFR, POMC, PSMD9, CXCL12,
SHBG, SHOX, SULT2A1, HNF1B, VEGFA, SEMA6C, ZNRD2, DCTN6, SIRT1, TMED7, WNT4, NUDT11, MRPS22, XPO5, CPEB1, SYCE1, NLRP5, TICAM2, MIR144, MIR423, MIR608, TMED7-TICAM2, PGR-AS1, H3P23, SERPINA3,
ACACA, ACTA1, ACTB, ACTG1, ACTG2, ACVR2B, AFM, AGT, AGTR1, AHR, ALB, ANG, KLK3, BAX, BCKDHB, BNC1, BMP2, BMP4, BMPR1A, BMPR1B, BRCA2, TSPO, CASP3, CAV1, RUNX2,
CD19, CD34, CD63, CDK1, CHRM3, CLDN7, CRP, CSF1R, CSF3, CYB5A, CYP1A1, CYP7A1, DBH, ACE, DDT, DDX3X, TIMM8A, DLX5, DLX6, DNAH6, ATN1, MEGF8, EIF2B1, EIF4E, ERCC6,
ERN1, ESRRG, ETV6, F2RL1, F9, MTOR, FSHB, GJA4, HLA-A, HMOX1, AGFG2, HSD17B4, HTR4, ID2, IGF2R, IL1A, IL1B, IL4, IL10, INHBB, INSL3, JAK2, KDR, LAMC1, LEP,
LGALS1, LHB, LIF, FOXO4, MMP2, MMP9, MPO, MT-ATP6, MT-CO1, MTRR, TRIM37, GADD45B, NOS3, NOTCH1, NOTCH2, OXA1L, SERPINE1, PCMT1, PCSK1, PLA2G4A, PMM2, POLD1, POLG, PRIM1, MAPK3,
PRL, PRLR, RAN, REN, RET, RPA1, RPL10, RPS26, SKP2, SRY, SSB, SULT1A1, TAF4B, TAGLN, PRDX2, TERT, TG, TGFBR2, TIMP1, TIMP2, TLR4, TNF, TNFRSF1A, TPO, TSC1,
TSHB, TYMS, ZP3, CXCR4, USP9X, TP63, EIF2B4, EIF2B2, EIF2S2, SELENBP1, CLDN2, CLDN1, EXO1, HACD1, KL, ADIPOQ, AIM2, FHL5, PTGES, PUM1, TLK1, CITED2, HAX1, FST, ATG7,
SH2B2, KHDRBS1, TCFL5, ACOT7, DKK1, SETX, ACSL6, HARS2, FAM215A, SPO11, CNTNAP2, DKKL1, BBS9, PDCD4, PCDH11X, REM1, DROSHA, SENP1, GAL, VTA1, PACC1, MEG3, NXF5, NUP107, AARS2,
FANCM, IL21, GAS5, ATG9A, FTO, LIN28A, ABRAXAS1, BRSK1, SPATA22, CBX2, TGIF2LX, HELQ, OSR2, DACH2, HDX, ADAMTS16, POLR3H, MEIOB, NPAS4, H19, WDR62, TMEM150B, RSPO2, ACTBL2, TBPL2,
MAP3K15, MIR122, MIR139, MIR15A, MIR15B, MIR190A, MIR19A, MIR21, MIR22, MIR25, MIR27A, MIR27B, MIR30D, MIR32, LHX8, POTEKP, MIR135B, MIR518C, POTEM, POU5F1P3, POU5F1P4, MIR449B, MIR644A, RGPD2, HOTAIR,
FMR1-IT1
